# Macular dystrophy corneal type 1

Organism: Homo sapiens
Source: Enrichr library Rare Diseases GeneRIF Gene Lists
Set type: genes associated with a disease
Resource: https://www.ncbi.nlm.nih.gov/gene/about-generif

Genes (11):
CHST6, CFH, MCDR3, HTRA1, MCDR1, TGFBI, TGFB1, ARMS2, VSX1, PRDM13, BEST1
